Organism: Candida tropicalis MYA-3404
Source: Gene Ontology annotations
Aspect: biological process
Evidence codes: IEA electronic annotation

Genes annotated directly: acts upstream of or within, IEA (4):
- HMO1 (Hmo1p)
- SFP1 (zinc-coordinating transcription factor)
- AHR1 (Zn(II)2Cys6 transcription factor AHR1)
- HOG1 (mitogen-activated protein kinase)

GO term: negative regulation of G1/S transition of mitotic cell cycle
Any signaling pathway that decreases or inhibits the activity of a cell cycle cyclin-dependent protein kinase to modulate the switch from G1 phase to S phase of the mitotic cell cycle.
Identifier: GO:2000134
Parent terms: is a negative regulation of mitotic cell cycle phase transition; is a negative regulation of cell cycle G1/S phase transition; is a regulation of G1/S transition of mitotic cell cycle
Regulates: negatively regulates G1/S transition of mitotic cell cycle
